Organism: Xenopus tropicalis
Source: Gene Ontology annotations
Aspect: molecular function
Evidence codes: IBA biological aspect of ancestor

Genes annotated directly (2):
- npr3: enables, IBA
- npr2: enables, IBA

GO term: natriuretic peptide receptor activity
Combining with a natriuretic peptide and transmitting the signal to initiate a change in cell activity.
Identifier: GO:0016941
Parent terms: is a peptide receptor activity
